hsa-miR-190b
Homo sapiens, Harmonizome dataset TargetScan Predicted Conserved microRNA Targets

Link: http://www.targetscan.org/cgi-bin/targetscan/vert_70/targetscan.cgi?mirg=hsa-miR-190b
Set type: microRNA
Association: target gene-microRNA associations predicted using conserved miRNA seed sequences
Measurement: association by computational motif search

Genes (181):
CEBPA, BACH2, NLGN1, KLF15, EPC2, PTHLH, WSB1, ADGRB3, ARPC5, DAG1, KCNA4, STC1, MRS2, NAV3, GPR26, LRP11, ERG, KCNQ5, WASHC4, TBC1D14, TP53INP1, RBAK, DMD, DENND5B, TCF3,
TNRC6A, NEUROD1, CALCR, TNRC6B, CDIN1, SYNJ1, MED4, OSBPL6, ANKRD34A, HECA, CAT, NBEA, TCF4, PHLPP1, SAMD4A, FNDC3A, ROCK1, CHD7, GPHN, LRRTM2, TRA2B, BCL11A, PTPRS, GDF11, SLC71A2,
RIC1, HAS2, MYO5A, CELF4, AP3D1, STK38L, HCN1, FOXP2, MEGF10, CDKN1B, KIF20B, TAOK3, MARCHF1, TNRC6C, NKX3-2, SMC6, FOXJ3, TENM1, HOOK3, NEGR1, ATG7, SLC49A4, CPNE8, DIRAS2, MEX3B,
ST6GAL2, CLOCK, PRUNE2, CYGB, ZIC3, NPAS2, MB21D2, MEF2A, FGF14, RGL1, SEC14L1, EBF3, PARP8, YTHDF3, TNKS, HOXC5, PAPOLG, PAX6, GRIP2, EPB41, FNDC3B, PLPPR5, RPS6KA3, FBN1, PANX2,
SPTBN1, USP27X, SBNO1, SLITRK1, FLT1, CSMD1, RLIM, MRTFB, SNX13, STK24, ATXN7L1, UBR2, HAP1, SGSM1, SRSF1, LPGAT1, NRXN3, AGFG1, VAPB, NRG3, PHIP, MTX3, MFAP3L, CELF6, SETBP1,
ZNF652, MAGI2, CCSER1, PTCH1, OVOL1, PPP3R1, ROBO2, MTMR6, USP15, IGF1, XPO1, C6orf132, DICER1, PDS5A, SYNGAP1, SHISA9, PITPNA, BCLAF3, PLCB4, MYH10, CDH2, IPMK, NOL4L, ZNF275, HECW2,
HNRNPA2B1, CACNA1D, GDAP2, KPNA4, RNF180, LPP, SDK2, RCOR1, NLGN4X, SMAD4, PRDM16, STK35, FAM110B, RIMKLA, SHANK2, PTGR3, TRPS1, PTPN14, ESR1, CNGB3, NFIB, CYB561D1, MFAP3, NFIA, LDLRAD4,
AMMECR1, CPLX2, PGR, USF3, RUNX1T1, AAK1
